Organism: Homo sapiens
Source: miEAA, NPInter precursor

microRNAs (7):
hsa-mir-107, hsa-mir-137, hsa-mir-181c, hsa-mir-181d, hsa-mir-206, hsa-mir-24-1, hsa-mir-99b

microRNA set: TP53TG1
